# PEF1

Organism: Homo sapiens
Source: miEAA, NPInter mature

microRNAs (30):
- hsa-miR-624-3p
- hsa-miR-519a-3p
- hsa-miR-4261
- hsa-miR-518d-3p
- hsa-miR-942-5p
- hsa-miR-526a-5p
- hsa-miR-642a-5p
- hsa-miR-10b-3p
- hsa-miR-518e-3p
- hsa-miR-615-3p
- hsa-miR-22-3p
- hsa-miR-92a-1-5p
- hsa-miR-519b-3p
- hsa-miR-1322
- hsa-miR-519c-3p
- hsa-miR-523-3p
- hsa-miR-520c-3p
- hsa-miR-3126-3p
- hsa-miR-101-3p
- hsa-miR-1914-3p
- hsa-miR-4273
- hsa-miR-3148
- hsa-miR-760
- hsa-miR-1286
- hsa-miR-668-3p
- hsa-miR-552-3p
- hsa-miR-193b-3p
- hsa-miR-484
- hsa-miR-518f-3p
- hsa-miR-522-3p
